Organism: Homo sapiens
Source: Human Phenotype Ontology gene annotations

Genes with this phenotype in their diseases (90):
- NPC1 (NPC intracellular cholesterol transporter 1): Niemann-Pick disease, type C1 (OMIM:257220)
- SLC5A5 (solute carrier family 5 member 5): Familial thyroid dyshormonogenesis (ORPHA:95716, frequent)
- G6PD (glucose-6-phosphate dehydrogenase): anemia, nonspherocytic hemolytic, due to G6PD deficiency (OMIM:300908, 19/19)
- IFT56 (intraflagellar transport 56): biliary, renal, neurologic, and skeletal syndrome (OMIM:619534, 2/6)
- MPV17 (mitochondrial inner membrane protein MPV17): mitochondrial DNA depletion syndrome 6 (hepatocerebral type) (OMIM:256810)
- IYD (iodotyrosine deiodinase): Familial thyroid dyshormonogenesis (ORPHA:95716, frequent)
- SLC51B (SLC51 subunit beta): bile acid malabsorption, primary, 2 (OMIM:619481, 1/2)
- JAG1 (jagged canonical Notch ligand 1): Alagille syndrome due to a JAG1 point mutation (OMIM:118450)
- ARL13B (ARF like GTPase 13B): Joubert syndrome 8 (OMIM:612291, 1/1)
- HYOU1 (hypoxia up-regulated 1): granulocytopenia with immunoglobulin abnormality (OMIM:233600, 1/1)
- RNU4ATAC (RNA, U4atac small nuclear): microcephalic osteodysplastic primordial dwarfism type I (OMIM:210710, 1/10)
- CTCF (CCCTC-binding factor): CTCF-related neurodevelopmental disorder (ORPHA:363611, occasional)
- APC2 (APC regulator of Wnt signaling pathway 2): Sotos syndrome (ORPHA:821, frequent)
- TMEM63B (transmembrane protein 63B): developmental and epileptic encephalopathy 118 (OMIM:621250, 3/3)
- TBX19 (T-box transcription factor 19): Congenital isolated ACTH deficiency (ORPHA:199296, frequent)
- KMT2E (lysine methyltransferase 2E (inactive)): O'Donnell-Luria-Rodan syndrome (OMIM:618512)
- CYP27A1 (cytochrome P450 family 27 subfamily A member 1): Cerebrotendinous xanthomatosis (ORPHA:909, occasional)
- VMA22 (vacuolar ATPase assembly factor VMA22): CCDC115-CDG (OMIM:616828)
- CASK (calcium/calmodulin dependent serine protein kinase): anemia, nonspherocytic hemolytic, due to G6PD deficiency (OMIM:300908, 19/19)
- TPI1 (triosephosphate isomerase 1): triosephosphate isomerase deficiency (OMIM:615512, 2/2)
- RNU7-1 (RNA, U7 small nuclear 1): Aicardi-Goutières syndrome (ORPHA:51, occasional)
- YARS1 (tyrosyl-tRNA synthetase 1): neurologic, endocrine, and pancreatic disease, multisystem, infantile-onset 2 (OMIM:619418, 1/1)
- KMT2D (lysine methyltransferase 2D): choanal atresia-athelia-hypothyroidism-delayed puberty-short stature syndrome (OMIM:620186, 1/9)
- AKR1D1 (aldo-keto reductase family 1 member D1): Congenital bile acid synthesis defect type 2 (ORPHA:79303, frequent)
- RNASEH2A (ribonuclease H2 subunit A): Aicardi-Goutières syndrome (ORPHA:51, occasional)
- NSD1 (nuclear receptor binding SET domain protein 1): Sotos syndrome (ORPHA:821, frequent); Sotos syndrome (OMIM:117550, 2/2)
- RNASEH2C (ribonuclease H2 subunit C): Aicardi-Goutières syndrome (ORPHA:51, occasional)
- KLF1 (KLF transcription factor 1): congenital dyserythropoietic anemia type IVb (OMIM:620969, 7/8)
- GALM (galactose mutarotase): galactosemia 4 (OMIM:618881, 1/8)
- ADAR (adenosine deaminase RNA specific): Aicardi-Goutières syndrome (ORPHA:51, occasional)
- PROP1 (PROP paired-like homeobox 1): Hypothyroidism due to deficient transcription factors involved in pituitary development or function (ORPHA:226307, frequent)
- NKX2-5 (NK2 homeobox 5): Athyreosis (ORPHA:95713, frequent)
- TREX1 (three prime repair exonuclease 1): Aicardi-Goutieres syndrome 1 (OMIM:225750); Aicardi-Goutières syndrome (ORPHA:51, occasional)
- PARS2 (prolyl-tRNA synthetase 2, mitochondrial): developmental and epileptic encephalopathy, 75 (OMIM:618437, 2/3)
- FLNA (filamin A): Melnick-Needles syndrome (OMIM:309350, 1/1)
- NOTCH3 (notch receptor 3): autosomal recessive cerebral arteriopathy with subcortical infarcts and leukoencephalopathy 1 (OMIM:621295, 4/12)
- WDR83OS (WD repeat domain 83 opposite strand): neurodevelopmental disorder with variable familial hypercholanemia (OMIM:621016, 1/11)
- TSHR (thyroid stimulating hormone receptor): Hypothyroidism due to TSH receptor mutations (ORPHA:90673, frequent); Athyreosis (ORPHA:95713, frequent)
- DUOX2 (dual oxidase 2): Genetic transient congenital hypothyroidism (ORPHA:226316, occasional); Familial thyroid dyshormonogenesis (ORPHA:95716, frequent)
- GALK1 (galactokinase 1): galactokinase deficiency (OMIM:230200)
- SLC10A1 (solute carrier family 10 member 1): hypercholanemia, familial, 2 (OMIM:619256, 2/2)
- CPOX (coproporphyrinogen oxidase): harderoporphyria (OMIM:618892)
- SMPD1 (sphingomyelin phosphodiesterase 1): Niemann-Pick disease type A (OMIM:257200, 1/10)
- NKX2-1 (NK2 homeobox 1): Athyreosis (ORPHA:95713, frequent)
- TPO (thyroid peroxidase): Familial thyroid dyshormonogenesis (ORPHA:95716, frequent)
- SLC37A4 (solute carrier family 37 member 4): congenital disorder of glycosylation, type IIw (OMIM:619525, 1/1)
- ATP7A (ATPase copper transporting alpha): Menkes disease (ORPHA:565, frequent)
- SPOP (speckle type BTB/POZ protein): neurodevelopmental disorder with microcephaly and dysmorphic facies (OMIM:618828, 1/2)
- SLC16A2 (solute carrier family 16 member 2): Allan-Herndon-Dudley syndrome (ORPHA:59, occasional)
- PRPS1 (phosphoribosyl pyrophosphate synthetase 1): X-linked intellectual disability-limb spasticity-retinal dystrophy-arginine vasopressin deficiency (ORPHA:423479, occasional)
- ANKRD11 (ankyrin repeat domain 11): KBG syndrome (OMIM:148050, 6/42)
- ATP6AP1 (ATPase H+ transporting accessory protein 1): immunodeficiency 47 (OMIM:300972, 2/2)
- RNASEH2B (ribonuclease H2 subunit B): Aicardi-Goutières syndrome (ORPHA:51, occasional)
- LHX4 (LIM homeobox 4): Hypothyroidism due to deficient transcription factors involved in pituitary development or function (ORPHA:226307, frequent)
- MED12 (mediator complex subunit 12): cholestasis-pigmentary retinopathy-cleft palate syndrome (OMIM:301068, 3/4)
- SAMHD1 (SAM and HD domain containing deoxynucleoside triphosphate triphosphohydrolase 1): Aicardi-Goutières syndrome (ORPHA:51, occasional)
- POU1F1 (POU class 1 homeobox 1): Hypothyroidism due to deficient transcription factors involved in pituitary development or function (ORPHA:226307, frequent); pituitary hormone deficiency, combined, 1 (OMIM:613038)
- PEX10 (peroxisomal biogenesis factor 10): peroxisome biogenesis disorder 6B (OMIM:614871, 1/2)
- PKLR (pyruvate kinase L/R): Hemolytic anemia due to red cell pyruvate kinase deficiency (ORPHA:766, frequent)
- TRHR (thyrotropin releasing hormone receptor): Resistance to thyrotropin-releasing hormone syndrome (ORPHA:99832, frequent)
- DUOXA2 (dual oxidase maturation factor 2): Familial thyroid dyshormonogenesis (ORPHA:95716, frequent)
- SLC44A1 (solute carrier family 44 member 1): neurodegeneration, childhood-onset, with ataxia, tremor, optic atrophy, and cognitive decline (OMIM:618868, 2/5)
- LSM11 (LSM11, U7 small nuclear RNA associated): Aicardi-Goutières syndrome (ORPHA:51, occasional)
- UNC45A (unc-45 myosin chaperone A): osteootohepatoenteric syndrome (OMIM:619377, 2/4)
- SLC26A4 (solute carrier family 26 member 4): Athyreosis (ORPHA:95713, frequent)
- TSHB (thyroid stimulating hormone subunit beta): Isolated thyroid-stimulating hormone deficiency (ORPHA:90674, frequent)
- RHAG (Rh associated glycoprotein): overhydrated hereditary stomatocytosis (OMIM:185000, 1/4)
- PAX8 (paired box 8): Athyreosis (ORPHA:95713, frequent)
- GH1 (growth hormone 1): isolated growth hormone deficiency type IA (OMIM:262400, 1/1)
- AMACR (alpha-methylacyl-CoA racemase): congenital bile acid synthesis defect 4 (OMIM:214950)
- UGT1A1 (UDP glucuronosyltransferase family 1 member A1): Crigler-Najjar syndrome type 1 (ORPHA:79234, very frequent); Crigler-Najjar syndrome type 2 (ORPHA:79235, very frequent)
- SPTA1 (spectrin alpha, erythrocytic 1): Hereditary elliptocytosis (ORPHA:288, occasional)
- LHX3 (LIM homeobox 3): Hypothyroidism due to deficient transcription factors involved in pituitary development or function (ORPHA:226307, frequent)
- TG (thyroglobulin): thyroid dyshormonogenesis 3 (OMIM:274700, 1/1); Familial thyroid dyshormonogenesis (ORPHA:95716, frequent)
- GLI2 (GLI family zinc finger 2): postaxial polydactyly-anterior pituitary anomalies-facial dysmorphism syndrome (OMIM:615849, 1/1)
- RCC1 (regulator of chromosome condensation 1): infection-induced acute-onset axonal neuropathy (OMIM:621333, 1/21)
- CDAN1 (codanin 1): anemia, congenital dyserythropoietic, type 1a (OMIM:224120)
- FOXE1 (forkhead box E1): Athyreosis (ORPHA:95713, frequent)
- SPTB (spectrin beta, erythrocytic): Hereditary elliptocytosis (ORPHA:288, occasional)
- PEPD (peptidase D): prolidase deficiency (OMIM:170100, 4/4)
- SERPINA1 (serpin family A member 1): Alpha-1-antitrypsin deficiency (ORPHA:60, frequent)
- GYPC (glycophorin C (Gerbich blood group)): Hereditary elliptocytosis (ORPHA:288, occasional)
- ADAMTS13 (ADAM metallopeptidase with thrombospondin type 1 motif 13): congenital thrombotic thrombocytopenic purpura (OMIM:274150)
- IFIH1 (interferon induced with helicase C domain 1): Aicardi-Goutières syndrome (ORPHA:51, occasional)
- EPB41 (erythrocyte membrane protein band 4.1): Hereditary elliptocytosis (ORPHA:288, occasional)
- HESX1 (HESX homeobox 1): Hypothyroidism due to deficient transcription factors involved in pituitary development or function (ORPHA:226307, frequent)
- PPP2R5C (protein phosphatase 2 regulatory subunit B'gamma): Houge-Janssens syndrome 4 (OMIM:621185, 3/20)
- PEX1 (peroxisomal biogenesis factor 1): peroxisome biogenesis disorder 1A (Zellweger) (OMIM:214100)
- OTX2 (orthodenticle homeobox 2): syndromic microphthalmia type 5 (OMIM:610125, 1/1)
- NPC2 (NPC intracellular cholesterol transporter 2): Niemann-Pick disease, type C2 (OMIM:607625)

Phenotype: Prolonged neonatal jaundice
Neonatal jaundice refers to a yellowing of the skin and other tissues of a newborn infant as a result of increased concentrations of bilirubin in the blood. Neonatal jaundice affects over half of all newborns to some extent in the first week of life. Prolonged neonatal jaundice is said to be present if the jaundice persists for longer than 14 days in term infants and 21 days in preterm infants.
Identifier: HP:0006579
Synonyms: Neonatal jaundice; Prolonged yellowing of skin in newborn
Parent terms: is a Jaundice
